Organism: Homo sapiens
Source: Enrichr library GeDiPNet 2023
Set type: genes associated with a disease
Resource: http://gedipnet.bicnirrh.res.in/

Genes (10):
APOB CAD CYP4F22 GATA1 KCNN4 MTTP PANK2 SAR1B VPS13A XK

Gene set: Abetalipoproteinemia
